protein kinase activator activity
Nakaseomyces glabratus CBS 138, Gene Ontology annotations

Binds to and increases the activity of a protein kinase, an enzyme which phosphorylates a protein.

Identifier: GO:0030295
Parent terms: is a kinase activator activity; is a protein kinase regulator activity
Child terms with annotated genes: protein serine/threonine kinase activator activity (7)
Aspect: molecular function
Evidence codes: IEA electronic annotation

Genes annotated directly: enables, IEA (4):
- CAGL0D01826g
- CAGL0E01045g
- CAGL0E04576g
- CAGL0G02805g

Further genes annotated to more specific terms (7):
- CAGL0D04620g
- CAGL0C00495g
- CKB2 (casein kinase 2 regulatory subunit CKB2)
- CAGL0K05115g
- CAGL0F05269g
- CAGL0K06369g
- CAGL0D02992g
